microRNA set: negative regulation of canonical Wnt signaling pathway
Species: Homo sapiens
Database: miEAA, miRPathDB GO Biological process mature

microRNAs (14):
hsa-miR-126-3p hsa-miR-145-5p hsa-miR-182-5p hsa-miR-183-5p hsa-miR-199a-5p hsa-miR-223-3p hsa-miR-29a-3p hsa-miR-324-5p hsa-miR-331-3p hsa-miR-34c-3p hsa-miR-376c-3p hsa-miR-451a hsa-miR-744-5p hsa-miR-92a-3p
